Gene class: Single cell expression cluster 28: Astrocytes - Homeostasis & neuron support
Species: Homo sapiens
Database: Human Protein Atlas

Genes (158):
PCDHGB6, PON2, LHFPL1, ANK2, SERPINA3, CRB2, MGAT4C, ACSL6, TTYH1, PCDH9, C2orf72, PCDHGA6, MEIKIN, NTSR2, SLC6A11, GRIN2C, FAM181B, BCKDHB, SCRIB, LRIG1, RASA4, GRIFIN, ZHX3, ARHGEF4, GLUD1,
POU3F2, NADK2, PCDHGB5, HES5, ZNF717, HPSE2, KCTD15, CCDC163, SLC4A4, APC, TLCD4, ASB3, GTF2A1L, ADHFE1, MMP28, WEE2, DAO, GAREM2, DCLK2, PIRT, MTSS2, GPM6A, TTPA, RFX4, PCDHGA12,
FGFR3, CERS1, ENTREP1, PCDHGA3, LRRC3B, MYH15, B4GALNT4, PCDHGA7, SLC7A11, WWOX, GFAP, PRTFDC1, SPOUT1, CBLL2, NCAM1, KNDC1, GPRC5B, KNOP1, FXYD1, PLXNB1, AQP4, ZNF177, ENSG00000285082, SH3BGR, KLKB1,
PCDHGA5, KCNN3, GABRB1, BAALC, HEPACAM, GPC5, ANKDD1A, NKAIN3, SOX1, PRODH, DPP10, DGKG, STON1, FMN2, FGF11, NCAN, CAMK2G, NHSL1, NTRK2, NAA11, AHCYL1, FUT9, RGS20, SLC25A18, SLC1A2,
TNNI3K, PCDHGB7, PCDHGB3, LSAMP, ARHGEF26, ZCWPW2, BBS2, KCNJ10, ZNF280D, HEPN1, FAM47E, NRBP2, CTNNA2, PRSS50, GINS3, CTXND1, APC2, ANO8, ETNPPL, TSBP1, CBS, CTNND2, AMZ2, PCDHGA4, ZNF98,
PAMR1, DOCK7, ZNF546, ASAP3, CCDC14, TMEM229A, RNF182, DBX2, TRIL, SFXN5, DCHS2, SLC14A1, MASP1, MLC1, PCDHB14, PCDHGA2, DTNA, DRC11, ACBD7, ACSBG1, TJP2, RHPN1, NPAS3, BCL2L14, PCDHGB1,
USP17L7, RGMA, PCDHGB4, PCDHGB2, FAM167A, PSD2, NRG3, IQCK
